# positive regulation of glucosylceramide catabolic process

Organism: Bos taurus
Source: Gene Ontology annotations
Aspect: biological process
Evidence codes: IEA electronic annotation

Any process that activates or increases the frequency, rate or extent of glucosylceramide catabolic process.

Genes annotated directly (1):
- PRKCD (protein kinase C delta): involved in, IEA

Identifier: GO:2000753
Synonyms: positive regulation of glucosylceramide breakdown; positive regulation of glucosylceramide catabolism; positive regulation of glucosylceramide degradation
Parent terms: is a positive regulation of lipid catabolic process; is a regulation of glucosylceramide catabolic process
Regulates: positively regulates glucosylceramide catabolic process
